Disease: Neu-Laxova syndrome 2
Species: Rattus norvegicus
Database: Alliance of Genome Resources disease annotations
Description: A serine deficiency that is characterized by multiple fatal malformations including ichthyosis, microcephaly, central nervous system abnormalities, limb deformities, intrauterine growth restriction, proptosis, anasarca, and micrognathia, and has material basis in autosomal recessive inheritance of mutation in the PSAT1 gene on chromosome 9q21.1, causing issues producing the amino acid serine.
Identifier: DOID:0080075
Parent terms: is a serine deficiency; is a Multiple Abnormalities
Evidence codes: IEA electronic annotation

Associated genes (1):
- Psat1 (phosphoserine aminotransferase 1): implicated via orthology, IEA based on PSAT1 (Hsa), SER1 (Sce)
